Set: Pityriasis rubra pilaris
Species: Homo sapiens
Database: Enrichr library Rare Diseases AutoRIF Gene Lists
Set type: genes associated with a disease
Resource: https://amp.pharm.mssm.edu/geneshot/

Genes (46):
ACD, ANG, BAD, BCR, BIK, BRAF, C3, C5, CARD11, CARD14, CCHCR1, CD2, CD27, CD4, CD5, CD7, CDSN, CEACAM5, COIL, EED, FES, GAL, GAN, HLA-B, IFIH1,
IL17C, IL36RN, ITCH, KLK5, KLK7, LAT, LEPR, MAL, MCC, NLRP1, NODAL, PALM, PCNA, PIP, POMC, PTH, RAB14, SLK, TARS1, TLE5, TNF
